# IKZF4 (IKAROS family zinc finger 4)

Organism: Homo sapiens
Source: ChEA3 tissue library, osteoblast
Content: genes co-expressed with the factor in samples of this tissue

Co-expressed genes (300):
GPATCH8, NCOA6, RPRD2, SMG7, TAF4, PRRC2C, WASF2, RBBP6, ARID1A, POM121C, ATF7, ZNF384, POM121, SYVN1, SCAF4, CYB5R3, ANKHD1-EIF4EBP3, TGOLN2, UBQLN2, SPEN, SP2, RERE, EP400, SRCAP, USP7,
MTF1, BCOR, PRDM2, ATN1, FAM120B, WIPF2, GLYR1, PPIL2, EIF4G3, WIZ, CAMKK2, SYNJ1, PTPRA, TRRAP, MBD6, UBAP2L, TENT4A, R3HDM2, CDC42BPB, DROSHA, SKI, KMT2D, PDPK1, PABPC4, DLGAP4,
BCL9L, AHCYL1, HNRNPUL2-BSCL2, ZBTB4, ATG9A, BCL9, ADNP, BCORL1, JRKL, SRRM1, BRD4, GIT2, MADD, MEF2D, MORC2, ARL2BP, FUBP3, MAML1, CREBBP, TFCP2, MON1B, PRR12, CNTD1, CTC-281F24.5, DCAF5,
EHD2, MTCL2, RAB5B, MARVELD1, BICRAL, RP11-274B21.2, SETD1B, TNRC6A, TYW1, RBFOX2, SEC16A, CHAMP1, MPRIP, TMEM254, UBE2Q1, SRRM2, DAG1, SEC63, TOM1L2, SELENON, SUFU, HSP90B1, PCTP, SPPL3, GANAB,
CRIPAK, SEC24B, PRRC2B, GALNT2, PABPC1, ANKRD11, PDIA3, RP11-274B21.4, POGZ, AC093838.4, RP11-274B21.3, TBC1D25, UBE2R2, GLI2, PDE4A, RTL8B, MBTPS2, PHF2, ATXN1L, CREB3L2, ZNF182, NFIC, MARF1, BACE1, SLC44A2,
ATP2A2, MSANTD2, SON, NCSTN, KAT6A, DVL3, SETD1A, EP300, ATP11A, ARHGEF10, GOLGA1, OTUD4, TM9SF4, ARHGAP17, PHF12, PRKACA, TOP2B, PROSER1, CCDC47, ZNF318, PIGT, FAM168A, FAM120A, RP11-384K6.6, STIMATE,
YLPM1, PITPNM2, ATRN, UBP1, SRPRA, OSBP, ERP44, VANGL1, GPR107, TRERF1, GOLIM4, MPHOSPH8, ASAP1, HP1BP3, PRRC2A, YTHDF1, PLBD2, SIDT2, GOLGA2, FKTN, HSPG2, ARMCX2, KDM2A, FAM222B, TMEM184B,
RNF111, MIDN, MLLT1, PTPN21, ATAT1, SETD5, SOS1, CLSTN1, DDX42, ERBB2, ABCC1, TMEM8B, SGCB, PLAGL1, PLPPR2, AGAP5, WNK1, RP4-657E11.10, DAGLA, CIC, XXBAC-B562F10.11, PHF8, RRBP1, CUX1, ZMIZ1,
NUMBL, ULK1, CTC-471F3.5, GSPT2, HGSNAT, BLCAP, FHIP2B, SLC9A8, CTCF, BAZ2A, RNF39, TAF1, ANKRD52, NFIX, YAP1, EIF4G1, ZNF137P, RBM33, FOXJ2, HNRNPDL, ATXN7, SEC24C, EFCAB14, NUP214, TSSK4,
PACS1, CCDC92, PIP4K2B, HNRNPUL2, COL1A1, TTC31, SPDYE1, NLRX1, GNB1, MYADM, FKBP15, MAGED1, KIF7, TECTA, RP4-816N1.8, GBF1, EVL, ARHGEF7, LIX1L, FRG1BP, RPN2, NIPBL, TIMP2, ABCA2, LDLRAP1,
TMEM131, CACNB1, POGLUT3, SEPTIN2, TSHZ3, TBC1D13, GYPE, RP11-347C12.1, SYPL1, VAMP2, GPR75, SMAP2, JAM3, XPO6, RFX7, POFUT1, NEK3, CHERP, OS9, PIAS3, WWC2, IARS2, ZDHHC9, DENND4B, DNAJC27,
IL17RB, STX2, ZNF592, CARM1, STS, CLIP3, KLHDC10, ZBED3, RIPOR1, ELMO2, MED1, SAXO4, GGA3, ADD1, GPR173, YY2, RANBP10, AIDA, MTPN, FYRD1, PCNT, AHDC1, NLGN2, ERLIN2, AC009120.3
